# Adult Anaplastic Astrocytoma

Organism: Homo sapiens
Source: DisGeNET, all sources
Class: Neoplastic Process

Score 0.1 to 0.3 (3):
IDH1, IDH2, TP53

Score below 0.1, mostly text-mined (87):
- EGFR (epidermal growth factor receptor)
- MGMT (O-6-methylguanine-DNA methyltransferase)
- MKI67 (marker of proliferation Ki-67)
- PTEN (phosphatase and tensin homolog)
- MIB1 (MIB E3 ubiquitin protein ligase 1)
- CDKN2A (cyclin dependent kinase inhibitor 2A)
- H3-3A (H3.3 histone A)
- H3-3B (H3.3 histone B)
- SOX2 (SRY-box transcription factor 2)
- TP73 (tumor protein p73)
- VEGFA (vascular endothelial growth factor A)
- HMGA2 (high mobility group AT-hook 2)
- APTX (aprataxin)
- ADM (adrenomedullin)
- AKT1 (AKT serine/threonine kinase 1)
- ANXA2 (annexin A2)
- AQP4 (aquaporin 4)
- ASCL1 (achaete-scute family bHLH transcription factor 1)
- ATP1B2 (ATPase Na+/K+ transporting subunit beta 2)
- ATP2A2 (ATPase sarcoplasmic/endoplasmic reticulum Ca2+ transporting 2)
- ATRX (ATRX chromatin remodeler)
- CCND1 (cyclin D1)
- BCL2 (BCL2 apoptosis regulator)
- BCL6 (BCL6 transcription repressor)
- BRAF (B-Raf proto-oncogene, serine/threonine kinase)
- CCND2 (cyclin D2)
- CD74 (CD74 molecule)
- CDK6 (cyclin dependent kinase 6)
- CDKN2B (cyclin dependent kinase inhibitor 2B)
- CHI3L1 (chitinase 3 like 1)
- CRYAB (crystallin alpha B)
- CCN2 (cellular communication network factor 2)
- CTSD (cathepsin D)
- CYC1 (cytochrome c1)
- DCX (doublecortin)
- DMBT1 (deleted in malignant brain tumors 1)
- EGF (epidermal growth factor)
- ERCC1 (ERCC excision repair 1, endonuclease non-catalytic subunit)
- FABP7 (fatty acid binding protein 7)
- FGFR2 (fibroblast growth factor receptor 2)
- FOXM1 (forkhead box M1)
- FOLH1 (folate hydrolase 1)
- G6PD (glucose-6-phosphate dehydrogenase)
- GRIA1 (glutamate ionotropic receptor AMPA type subunit 1)
- GSTP1 (glutathione S-transferase pi 1)
- GSTT1 (glutathione S-transferase theta 1)
- HIF1A (hypoxia inducible factor 1 subunit alpha)
- IFNB1 (interferon beta 1)
- IGFBP2 (insulin like growth factor binding protein 2)
- IGFBP5 (insulin like growth factor binding protein 5)
- IL4 (interleukin 4)
- ITGA5 (integrin subunit alpha 5)
- ITGAV (integrin subunit alpha V)
- MAP2 (microtubule associated protein 2)
- MDM2 (MDM2 proto-oncogene)
- PRDX1 (peroxiredoxin 1)
- MAP2K7 (mitogen-activated protein kinase kinase 7)
- PTGDS (prostaglandin D2 synthase)
- PTPN11 (protein tyrosine phosphatase non-receptor type 11)
- RAF1 (Raf-1 proto-oncogene, serine/threonine kinase)
- RB1 (RB transcriptional corepressor 1)
- ROS1 (ROS proto-oncogene 1, receptor tyrosine kinase)
- CXCL12 (C-X-C motif chemokine ligand 12)
- SLC1A2 (solute carrier family 1 member 2)
- SMARCE1 (SWI/SNF related BAF chromatin remodeling complex subunit E1)
- STAT3 (signal transducer and activator of transcription 3)
- PEA15 (proliferation and apoptosis adaptor protein 15)
- TSC22D1 (TSC22 domain family member 1)
- KLF4 (KLF transcription factor 4)
- TFG (trafficking from ER to golgi regulator)
- LRRN2 (leucine rich repeat neuronal 2)
- ATG7 (autophagy related 7)
- HPSE (heparanase)
- METAP2 (methionyl aminopeptidase 2)
- SETX (senataxin)
- SMUG1 (single-strand-selective monofunctional uracil-DNA glycosylase 1)
- GPR162 (G protein-coupled receptor 162)
- TMEM97 (transmembrane protein 97)
- SETD2 (SET domain containing 2, histone lysine methyltransferase)
- APIP (APAF1 interacting protein)
- RTEL1 (regulator of telomere elongation helicase 1)
- CDCA7L (cell division cycle associated 7 like)
- ARHGAP24 (Rho GTPase activating protein 24)
- SLC38A5 (solute carrier family 38 member 5)
- TNFRSF13C (TNF receptor superfamily member 13C)
- CEP85L (centrosomal protein 85L)
- H3P10 (H3 histone pseudogene 10)

UMLS: C0280483
